microRNA set: GO0000080 g1 phase of mitotic cell cycle
Species: Homo sapiens
Database: miEAA, miRWalk GO mature

microRNAs (169):
hsa-miR-92a-1-5p, hsa-miR-9-5p, hsa-miR-324-5p, hsa-miR-199a-5p, hsa-let-7f-5p, hsa-miR-372-3p, hsa-miR-302c-3p, hsa-miR-320b, hsa-miR-654-3p, hsa-miR-30a-5p, hsa-miR-149-3p, hsa-miR-34a-5p, hsa-miR-103a-3p, hsa-miR-760, hsa-miR-657, hsa-miR-148b-5p, hsa-miR-195-5p, hsa-miR-190a-5p, hsa-miR-1287-5p, hsa-miR-425-5p, hsa-miR-18a-5p, hsa-miR-30a-3p, hsa-miR-210-3p, hsa-miR-125b-5p, hsa-miR-193b-3p,
hsa-miR-34c-5p, hsa-miR-107, hsa-miR-203a-3p, hsa-miR-877-3p, hsa-miR-122-5p, hsa-miR-32-5p, hsa-miR-449b-5p, hsa-miR-106b-5p, hsa-miR-145-5p, hsa-miR-100-5p, hsa-miR-27b-3p, hsa-miR-93-5p, hsa-miR-29c-3p, hsa-miR-16-1-3p, hsa-miR-137-3p, hsa-miR-25-3p, hsa-miR-10b-5p, hsa-miR-18a-3p, hsa-miR-212-3p, hsa-miR-877-5p, hsa-miR-675-5p, hsa-miR-182-5p, hsa-miR-15b-5p, hsa-miR-1260b, hsa-miR-935,
hsa-miR-520b-3p, hsa-miR-363-3p, hsa-miR-148a-3p, hsa-miR-1-3p, hsa-miR-519d-3p, hsa-miR-345-5p, hsa-miR-29b-3p, hsa-miR-181b-5p, hsa-miR-92a-3p, hsa-miR-499a-5p, hsa-miR-671-5p, hsa-miR-423-3p, hsa-miR-769-3p, hsa-let-7g-5p, hsa-miR-155-5p, hsa-miR-196a-5p, hsa-miR-208b-3p, hsa-miR-338-3p, hsa-miR-503-5p, hsa-miR-215-5p, hsa-miR-362-3p, hsa-miR-330-3p, hsa-miR-365a-3p, hsa-miR-29a-3p, hsa-miR-21-5p,
hsa-miR-34b-3p, hsa-miR-129-5p, hsa-miR-27a-3p, hsa-let-7b-5p, hsa-miR-520h, hsa-miR-424-5p, hsa-miR-191-5p, hsa-miR-375-3p, hsa-miR-192-5p, hsa-miR-197-3p, hsa-miR-941, hsa-miR-374b-5p, hsa-miR-96-5p, hsa-miR-298, hsa-let-7b, hsa-miR-101-3p, hsa-miR-181a-5p, hsa-miR-340-5p, hsa-miR-92b-3p, hsa-miR-208a-3p, hsa-miR-141-3p, hsa-miR-519c-3p, hsa-miR-20a-5p, hsa-miR-519e-3p, hsa-miR-615-3p,
hsa-miR-484, hsa-miR-26a-5p, hsa-miR-30b-5p, hsa-miR-22-3p, hsa-miR-361-5p, hsa-miR-183-5p, hsa-miR-106a-5p, hsa-miR-221-3p, hsa-miR-34b-5p, hsa-miR-10a-5p, hsa-miR-205-5p, hsa-miR-331-3p, hsa-miR-200b-3p, hsa-miR-299-5p, hsa-miR-149-5p, hsa-miR-222-3p, hsa-miR-142-3p, hsa-miR-320a-3p, hsa-miR-130b-3p, hsa-miR-132-3p, hsa-miR-17-5p, hsa-miR-1229-3p, hsa-miR-30c-5p, hsa-miR-572, hsa-miR-125a-5p,
hsa-miR-15a-5p, hsa-miR-324-3p, hsa-miR-223-3p, hsa-miR-126-3p, hsa-miR-23b-3p, hsa-miR-1301-3p, hsa-miR-302a-3p, hsa-miR-124-3p, hsa-miR-185-5p, hsa-miR-515-3p, hsa-miR-296-5p, hsa-let-7a-5p, hsa-miR-1303, hsa-miR-20b-5p, hsa-miR-19b-1-5p, hsa-miR-98-5p, hsa-miR-24-3p, hsa-miR-218-5p, hsa-miR-423-5p, hsa-miR-335-5p, hsa-miR-19a-3p, hsa-miR-146a-5p, hsa-miR-128-3p, hsa-miR-449a, hsa-miR-342-3p,
hsa-miR-7-5p, hsa-miR-26b-5p, hsa-let-7c-5p, hsa-miR-519a-3p, hsa-miR-639, hsa-miR-455-3p, hsa-miR-519b-3p, hsa-miR-505-5p, hsa-miR-378a-3p, hsa-miR-1227-3p, hsa-miR-16-5p, hsa-miR-520a-3p, hsa-miR-151a-5p, hsa-miR-28-5p, hsa-miR-942-5p, hsa-miR-99a-5p, hsa-miR-766-3p, hsa-miR-146b-5p, hsa-miR-296-3p
